Organism: Homo sapiens
Source: miEAA, miRWalk Organs mature

microRNAs (18):
- hsa-miR-339-5p
- hsa-miR-181a-5p
- hsa-miR-200c-3p
- hsa-miR-138-5p
- hsa-miR-223-3p
- hsa-miR-34c-5p
- hsa-miR-101-3p
- hsa-miR-143-3p
- hsa-miR-497-5p
- hsa-miR-34b-3p
- hsa-miR-499b-5p
- hsa-miR-499a-5p
- hsa-miR-34a-5p
- hsa-miR-21-5p
- hsa-miR-148a-3p
- hsa-miR-16-2-3p
- hsa-miR-26a-5p
- hsa-miR-135a-5p

microRNA set: Lymph
